Organism: Homo sapiens
Source: MSigDB 2026.2.Hs, GO biological process

Members (24):
- CNTNAP4 (contactin associated protein family member 4)
- DRD2 (dopamine receptor D2)
- PMCH (pro-melanin concentrating hormone)
- RASD2 (RASD family member 2)
- DRD5 (dopamine receptor D5)
- DRD1 (dopamine receptor D1)
- GDNF (glial cell derived neurotrophic factor)
- ADORA2A (adenosine A2a receptor)
- KCNQ4 (potassium voltage-gated channel subfamily Q member 4)
- TH (tyrosine hydroxylase)
- CRH (corticotropin releasing hormone)
- ARRB2 (arrestin beta 2)
- SNCA (synuclein alpha)
- SLC6A3 (solute carrier family 6 member 3)
- CHRNB2 (cholinergic receptor nicotinic beta 2 subunit)
- SLC6A2 (solute carrier family 6 member 2)
- DRD3 (dopamine receptor D3)
- FLOT1 (flotillin 1)
- SLC6A4 (solute carrier family 6 member 4)
- TOR1A (torsin family 1 member A)
- PMCHL2 (pro-melanin concentrating hormone like 2 (pseudogene))
- CRHBP (corticotropin releasing hormone binding protein)
- DRD4 (dopamine receptor D4)
- RAB3B (RAB3B, member RAS oncogene family)

Gene list: GOBP_SYNAPTIC_TRANSMISSION_DOPAMINERGIC
synaptic transmission, dopaminergic
Exact source: GO:0001963
